Organism: Homo sapiens
Source: TransmiR v3, ChIP-seq

Level 1: binding at a predicted promoter (82):
hsa-mir-101-1, hsa-mir-10392, hsa-mir-10393, hsa-mir-10394, hsa-mir-10396a, hsa-mir-10396b, hsa-mir-10397, hsa-mir-10401, hsa-mir-12114, hsa-mir-12115, hsa-mir-12127, hsa-mir-12132, hsa-mir-12133, hsa-mir-1225, hsa-mir-1234, hsa-mir-1268b, hsa-mir-1271, hsa-mir-1302-10, hsa-mir-1302-2, hsa-mir-1302-3, hsa-mir-1843, hsa-mir-190a, hsa-mir-197, hsa-mir-1976, hsa-mir-2355,
hsa-mir-2467, hsa-mir-2861, hsa-mir-3143, hsa-mir-3180-1, hsa-mir-3180-2, hsa-mir-3180-3, hsa-mir-3180-4, hsa-mir-3180-5, hsa-mir-3188, hsa-mir-3190, hsa-mir-339, hsa-mir-3648-1, hsa-mir-3648-2, hsa-mir-3671, hsa-mir-3678, hsa-mir-3913-1, hsa-mir-3913-2, hsa-mir-3927, hsa-mir-3960, hsa-mir-4440, hsa-mir-4441, hsa-mir-4486, hsa-mir-4515, hsa-mir-4522, hsa-mir-4638,
hsa-mir-4669, hsa-mir-4674, hsa-mir-4678, hsa-mir-4687, hsa-mir-4741, hsa-mir-4746, hsa-mir-4754, hsa-mir-4757, hsa-mir-4795, hsa-mir-5087, hsa-mir-5188, hsa-mir-548n, hsa-mir-551a, hsa-mir-5584, hsa-mir-5692c-2, hsa-mir-5703, hsa-mir-5787, hsa-mir-639, hsa-mir-6511a-2, hsa-mir-6724-1, hsa-mir-6724-3, hsa-mir-6724-4, hsa-mir-6770-2, hsa-mir-6780b, hsa-mir-6796,
hsa-mir-6842, hsa-mir-6859-2, hsa-mir-7112, hsa-mir-7845, hsa-mir-943, hsa-mir-9851, hsa-mir-9898

Level 2: binding at a promoter supported by high-throughput data (241):
hsa-let-7a-1, hsa-let-7d, hsa-let-7f-1, hsa-mir-103a-2, hsa-mir-1182, hsa-mir-1226, hsa-mir-1237, hsa-mir-1248, hsa-mir-1256, hsa-mir-1273d, hsa-mir-1276, hsa-mir-1290, hsa-mir-1291, hsa-mir-1292, hsa-mir-1293, hsa-mir-1294, hsa-mir-1302-11, hsa-mir-182, hsa-mir-1825, hsa-mir-183, hsa-mir-1909, hsa-mir-191, hsa-mir-200a, hsa-mir-200b, hsa-mir-210,
hsa-mir-22, hsa-mir-224, hsa-mir-2276, hsa-mir-3064, hsa-mir-30c-1, hsa-mir-30e, hsa-mir-31, hsa-mir-3115, hsa-mir-3116-1, hsa-mir-3121, hsa-mir-3127, hsa-mir-3133, hsa-mir-3138, hsa-mir-3140, hsa-mir-3153, hsa-mir-3155a, hsa-mir-3177, hsa-mir-3179-1, hsa-mir-3179-4, hsa-mir-3189, hsa-mir-3193, hsa-mir-320a, hsa-mir-340, hsa-mir-3614, hsa-mir-3615,
hsa-mir-3653, hsa-mir-3677, hsa-mir-3680-1, hsa-mir-3680-2, hsa-mir-3684, hsa-mir-3917, hsa-mir-3940, hsa-mir-3941, hsa-mir-3944, hsa-mir-3973, hsa-mir-425, hsa-mir-429, hsa-mir-4292, hsa-mir-4308, hsa-mir-4326, hsa-mir-4422, hsa-mir-4449, hsa-mir-4452, hsa-mir-4453, hsa-mir-4459, hsa-mir-4467, hsa-mir-4479, hsa-mir-4498, hsa-mir-4519, hsa-mir-452,
hsa-mir-4534, hsa-mir-4635, hsa-mir-4636, hsa-mir-4639, hsa-mir-4644, hsa-mir-4646, hsa-mir-4647, hsa-mir-4648, hsa-mir-4651, hsa-mir-4655, hsa-mir-4658, hsa-mir-4663, hsa-mir-4668, hsa-mir-4672, hsa-mir-4673, hsa-mir-4676, hsa-mir-4681, hsa-mir-4684, hsa-mir-4685, hsa-mir-4688, hsa-mir-4695, hsa-mir-4720, hsa-mir-4721, hsa-mir-4722, hsa-mir-4723,
hsa-mir-4745, hsa-mir-4747, hsa-mir-4748, hsa-mir-4755, hsa-mir-4758, hsa-mir-4761, hsa-mir-4771-2, hsa-mir-4775, hsa-mir-4779, hsa-mir-4782, hsa-mir-4786, hsa-mir-4799, hsa-mir-4804, hsa-mir-491, hsa-mir-5000, hsa-mir-5001, hsa-mir-5006, hsa-mir-5047, hsa-mir-5089, hsa-mir-5090, hsa-mir-5091, hsa-mir-5096, hsa-mir-5192, hsa-mir-544b, hsa-mir-548d-1,
hsa-mir-548j, hsa-mir-548k, hsa-mir-550a-2, hsa-mir-554, hsa-mir-558, hsa-mir-5581, hsa-mir-5585, hsa-mir-559, hsa-mir-562, hsa-mir-566, hsa-mir-5690, hsa-mir-5697, hsa-mir-5706, hsa-mir-576, hsa-mir-581, hsa-mir-600, hsa-mir-607, hsa-mir-6070, hsa-mir-6084, hsa-mir-619, hsa-mir-621, hsa-mir-630, hsa-mir-632, hsa-mir-634, hsa-mir-636,
hsa-mir-637, hsa-mir-638, hsa-mir-648, hsa-mir-6511a-1, hsa-mir-6511b-1, hsa-mir-6511b-2, hsa-mir-6512, hsa-mir-6514, hsa-mir-6515, hsa-mir-671, hsa-mir-6727, hsa-mir-6729, hsa-mir-6732, hsa-mir-6734, hsa-mir-6739, hsa-mir-6740, hsa-mir-6741, hsa-mir-6742, hsa-mir-6743, hsa-mir-6746, hsa-mir-6749, hsa-mir-6750, hsa-mir-6753, hsa-mir-6755, hsa-mir-6758,
hsa-mir-6762, hsa-mir-6766, hsa-mir-6767, hsa-mir-6768, hsa-mir-6769a, hsa-mir-6770-1, hsa-mir-6770-3, hsa-mir-6775, hsa-mir-6776, hsa-mir-6778, hsa-mir-6779, hsa-mir-6781, hsa-mir-6787, hsa-mir-6792, hsa-mir-6793, hsa-mir-6797, hsa-mir-6800, hsa-mir-6802, hsa-mir-6803, hsa-mir-6804, hsa-mir-6805, hsa-mir-6806, hsa-mir-6807, hsa-mir-6808, hsa-mir-6812,
hsa-mir-6814, hsa-mir-6817, hsa-mir-6819, hsa-mir-6820, hsa-mir-6821, hsa-mir-6822, hsa-mir-6826, hsa-mir-6827, hsa-mir-6830, hsa-mir-6837, hsa-mir-6840, hsa-mir-6843, hsa-mir-6848, hsa-mir-6849, hsa-mir-6850, hsa-mir-6852, hsa-mir-6853, hsa-mir-6855, hsa-mir-6856, hsa-mir-6859-1, hsa-mir-6859-3, hsa-mir-6862-2, hsa-mir-6874, hsa-mir-6882, hsa-mir-6893,
hsa-mir-7111, hsa-mir-7114, hsa-mir-7161, hsa-mir-762, hsa-mir-765, hsa-mir-769, hsa-mir-7705, hsa-mir-7706, hsa-mir-7851, hsa-mir-8064, hsa-mir-877, hsa-mir-937, hsa-mir-939, hsa-mir-940, hsa-mir-95, hsa-mir-96

Transcription factor: NCBP1 (nuclear cap binding protein subunit 1)
